Organism: Homo sapiens
Source: ChEA3 tissue library, prostate
Content: genes co-expressed with the factor in samples of this tissue

Co-expressed genes (300):
RPRD1A, SLC30A9, IMPACT, CUL5, PRKAA1, ZNF582, NBR1, ZNF92, ZNF260, ZBTB41, ZNF607, MIER3, RHOT1, TRAPPC8, CMTR2, ZNF510, CCNT1, LMBRD2, HDHD2, KLHL28, ZNF664, MMUT, ZNF271P, ELMOD2, ZNF420,
EIF4B, RPAP3, ZNF146, TWF1, ZBTB6, FAM76B, ZNF658B, ETNK1, GABPA, TBCEL, APPBP2, PANK3, SELENOI, ZBTB26, SMARCE1, KBTBD3, BTBD1, BBS10, CAAP1, RPL6, RIMOC1, DCUN1D1, DHX40, UHMK1, ZBTB14,
ZNF148, CDKN1B, ZNF181, MOAP1, CD2AP, ZNF770, IREB2, CPD, AP1AR, ZNF569, PIGN, GALNT1, KLHL9, RCHY1, ENPP4, STRBP, CDC40, TRIM23, RRM2B, UBFD1, RCBTB1, HSDL1, NUDT21, SDE2, CAND1,
PDCL, FAM199X, MATR3, GTF2A1, BPNT2, KBTBD7, CARNMT1, GTPBP10, BLTP3B, SLC39A6, CREBL2, JADE3, SP3, FAM218A, ATE1, IPO8, APH1B, DCLRE1A, ZNF680, DDX6, DCAF12, CD164, DCTN4, ZFP1, THAP5,
SP4, NUFIP2, FBXO28, PCMTD2, TBK1, ARL1, CHIC1, HCFC2, MEX3C, ATMIN, KCTD20, KRR1, ZMYND11, CNST, PMS2, ELAPOR2, ZNF627, SNX4, PTAR1, TRUB1, SHOC2, SMAD5, ZNF678, ASB7, RANBP6,
C5orf24, SCYL2, TOM1L1, BAG4, RAB8B, PGGT1B, UBXN2B, MED1, RBM12, AKAP10, RMND5A, TVP23B, POT1, CEP70, RAB11A, ZNF138, ZNF253, AGTPBP1, GNPDA2, TSLIG3B, CRNKL1, CLCN3, RAB39B, SPAST, ZNF254,
LARP4, CMTM4, HACD3, ERI2, ERBIN, SEPSECS, LIG4, NECAP1, HNRNPH2, SAXO6, UBE2K, BCL2L13, RRN3, OSBPL8, PABIR1, ARPP19, ETFRF1, RPL26, SVIP, MTNAP1, NFXL1, ST13, UFL1, RPL23, ATF1,
NARS1, ADAM10, FKTN, PEX12, TCEA1, FAN1, EPB41L4B, PPP2R5C, CCNG1, SPIN3, RPL17, MTX3, UBE3A, CDC37L1, MYEF2, NACA, FYTTD1, TMEM135, GOLGA5, ATP6V1A, GUF1, DPP8, EID1, AAGAB, ABHD10,
GFM1, SCFD1, DCP2, CLDN12, ZBTB33, GLOD4, ZFP28, TNKS, UBL3, BROX, ADNP2, ACBD5, SGPP1, PRPSAP2, SHTN1, RBL2, FDX1, MED23, FRG1BP, TRIQK, ZNF736, FRG1JP, ZNF189, AP1G1, G3BP2,
ZFP37, ARK2N, PI4K2B, TRAPPC13, PTER, AP5M1, TSNAX, TMED2, C5orf15, FRS2, VPS37A, NUDT12, GNS, AGGF1, MYNN, ZNF658, ZNF107, ZBTB5, MACIR, SINHCAF, FHIP2A, ZNF229, EXOC6, TRMT10A, TBL1XR1,
FANCF, RB1CC1, NFYB, UBE2G1, C5orf22, IBTK, APPL1, UBQLN1, UBE4A, RLIM, ZNF112, CCDC117, EXOC5, GFM2, LSM14A, NR1D2, ERLIN2, GXYLT1, SLAIN1, GPAM, URI1, ZFY, MRPL42, MATCAP2, MTFR1,
SUZ12, COQ7, FRG1DP, ATP7A, CEP20, PDHX, TRIM37, ZNF772, IFNAR1, ZDHHC23, HPS3, RAD17, WASHC4, CDC73, MINDY3, FAM114A2, VEZT, CGGBP1, ZNF730, TRMO, LYSMD3, OXCT1, ATXN7L3B, CIPC, ZDHHC2

Transcription factor: ZNF24 (zinc finger protein 24)
